# canonical wnt signaling pathway involved in metanephric kidney development

Organism: Homo sapiens
Source: Harmonizome dataset GO Biological Process Annotations
Set type: biological process
Association: gene-biological process associations from curated gene annotations
Measurement: association by literature curation

The series of molecular signals initiated by binding of a Wnt protein to a frizzled family receptor on the surface of the target cell, followed by propagation of the signal via beta-catenin, and ending with a change in transcription of target genes that contribute to the progression of the metanephric kidney over time. In this pathway, the activated receptor signals via downstream effectors that result in the inhibition of beta-catenin phosphorylation, thereby preventing degradation of beta-catenin. Stabilized beta-catenin can then accumulate and travel to the nucleus to trigger changes in transcription of target genes. (Gene Ontology, GO_0061290)

Genes (2):
GATA3, LGR4

Link: http://amigo.geneontology.org/amigo/term/GO:0061290
